Disease: Trifunctional Protein Deficiency With Myopathy And Neuropathy
Species: Homo sapiens
Database: DisGeNET, all sources
UMLS: C1969443
Class: Disease or Syndrome

Score 0.3 or more (2):
- HADHA (hydroxyacyl-CoA dehydrogenase trifunctional multienzyme complex subunit alpha)
- HADHB (hydroxyacyl-CoA dehydrogenase trifunctional multienzyme complex subunit beta)

Score below 0.1, mostly text-mined (21):
EHHADH TRIM39 CHPT1 INHCAP ACADVL SLC25A20 COX8A CPOX CPT1A CPT2 GAA GBE1 HADH MT1B MTTP PTEN COX5A SCO2 DHDDS GFM2 MRRF
